Organism: Homo sapiens
Source: miEAA, GO Annotations indirect mature

microRNAs (286):
hsa-miR-7111-5p, hsa-miR-6781-5p, hsa-miR-6893-5p, hsa-miR-6875-5p, hsa-miR-193b-3p, hsa-miR-6716-5p, hsa-miR-4514, hsa-miR-92a-3p, hsa-miR-302c-5p, hsa-miR-7850-5p, hsa-miR-3126-5p, hsa-miR-4295, hsa-miR-15b-3p, hsa-miR-4731-5p, hsa-miR-4763-3p, hsa-miR-6833-5p, hsa-miR-6127, hsa-miR-1193, hsa-miR-4481, hsa-miR-6867-5p, hsa-miR-4310, hsa-miR-520b-3p, hsa-miR-6776-5p, hsa-miR-130b-3p, hsa-miR-7150,
hsa-miR-5008-5p, hsa-miR-4688, hsa-miR-4284, hsa-miR-520d-3p, hsa-miR-6513-5p, hsa-miR-3944-5p, hsa-miR-4755-5p, hsa-miR-4510, hsa-miR-615-3p, hsa-miR-526b-3p, hsa-miR-518a-5p, hsa-miR-4693-3p, hsa-miR-122-5p, hsa-miR-24-3p, hsa-miR-623, hsa-miR-1233-5p, hsa-miR-4651, hsa-miR-3136-3p, hsa-miR-4482-3p, hsa-miR-302c-3p, hsa-miR-5196-5p, hsa-miR-5006-3p, hsa-miR-5010-5p, hsa-miR-106b-5p, hsa-miR-363-5p,
hsa-miR-1269a, hsa-miR-512-3p, hsa-miR-6839-5p, hsa-miR-186-3p, hsa-miR-301a-3p, hsa-miR-6501-5p, hsa-miR-494-3p, hsa-miR-4430, hsa-miR-1288-5p, hsa-miR-4768-3p, hsa-miR-1207-5p, hsa-miR-6846-5p, hsa-miR-4525, hsa-miR-1321, hsa-miR-7160-5p, hsa-miR-1827, hsa-miR-4683, hsa-miR-1267, hsa-miR-130a-3p, hsa-miR-1294, hsa-miR-4649-3p, hsa-miR-6505-3p, hsa-miR-516b-5p, hsa-miR-6133, hsa-miR-3649,
hsa-miR-3166, hsa-miR-6801-5p, hsa-miR-660-5p, hsa-miR-873-5p, hsa-miR-4257, hsa-miR-1275, hsa-miR-6888-5p, hsa-miR-1296-5p, hsa-miR-378j, hsa-miR-8085, hsa-miR-5192, hsa-miR-6779-5p, hsa-miR-576-3p, hsa-miR-7106-5p, hsa-miR-4478, hsa-miR-7847-3p, hsa-miR-6731-5p, hsa-miR-4423-5p, hsa-miR-519d-3p, hsa-miR-617, hsa-miR-4756-5p, hsa-miR-4453, hsa-miR-335-5p, hsa-miR-23a-3p, hsa-miR-128-2-5p,
hsa-miR-6778-5p, hsa-miR-30c-1-3p, hsa-miR-490-3p, hsa-miR-484, hsa-miR-372-3p, hsa-miR-1910-3p, hsa-miR-7159-3p, hsa-miR-106a-3p, hsa-miR-3127-5p, hsa-miR-3652, hsa-miR-6832-3p, hsa-miR-3614-5p, hsa-miR-3689a-3p, hsa-miR-92b-3p, hsa-miR-302d-3p, hsa-miR-3689c, hsa-miR-4771, hsa-miR-608, hsa-miR-4665-5p, hsa-miR-4644, hsa-miR-505-3p, hsa-miR-4524a-3p, hsa-miR-6821-5p, hsa-miR-3179, hsa-miR-1910-5p,
hsa-miR-124-3p, hsa-miR-4782-5p, hsa-miR-6808-5p, hsa-miR-4533, hsa-miR-3162-5p, hsa-miR-4728-5p, hsa-miR-6868-5p, hsa-miR-1273h-5p, hsa-miR-200a-3p, hsa-miR-1296-3p, hsa-miR-28-5p, hsa-miR-450a-1-3p, hsa-miR-6847-5p, hsa-miR-5584-3p, hsa-miR-3650, hsa-miR-7157-5p, hsa-miR-301b-3p, hsa-let-7f-5p, hsa-miR-877-3p, hsa-miR-5706, hsa-miR-543, hsa-miR-6822-5p, hsa-miR-6760-5p, hsa-miR-3666, hsa-miR-520h,
hsa-miR-520g-3p, hsa-miR-4316, hsa-miR-548aw, hsa-miR-6818-5p, hsa-miR-4520-2-3p, hsa-miR-3139, hsa-miR-1299, hsa-miR-1273h-3p, hsa-miR-6871-5p, hsa-miR-6129, hsa-miR-6780b-3p, hsa-miR-940, hsa-miR-4745-5p, hsa-miR-6077, hsa-miR-7977, hsa-miR-6883-5p, hsa-miR-625-5p, hsa-miR-3929, hsa-miR-887-5p, hsa-miR-4488, hsa-miR-4447, hsa-miR-6814-5p, hsa-miR-1269b, hsa-miR-302a-3p, hsa-miR-6788-5p,
hsa-miR-520c-3p, hsa-miR-1322, hsa-miR-6861-5p, hsa-miR-454-3p, hsa-miR-8071, hsa-miR-520e-3p, hsa-miR-6848-5p, hsa-miR-6870-5p, hsa-miR-412-3p, hsa-miR-4723-5p, hsa-miR-5584-5p, hsa-miR-4329, hsa-miR-1305, hsa-miR-324-3p, hsa-miR-326, hsa-miR-6782-5p, hsa-miR-6130, hsa-miR-30c-2-3p, hsa-miR-6799-5p, hsa-miR-5589-5p, hsa-miR-5009-5p, hsa-miR-520a-3p, hsa-miR-1258, hsa-miR-504-3p, hsa-miR-4692,
hsa-miR-20b-5p, hsa-miR-4780, hsa-miR-143-5p, hsa-miR-330-5p, hsa-miR-26a-5p, hsa-miR-6511a-5p, hsa-miR-370-5p, hsa-miR-1249-5p, hsa-miR-4697-5p, hsa-miR-7155-3p, hsa-miR-8070, hsa-miR-4506, hsa-miR-20a-5p, hsa-miR-106a-5p, hsa-miR-1237-5p, hsa-miR-3175, hsa-miR-671-5p, hsa-miR-6745, hsa-miR-30b-3p, hsa-miR-6785-5p, hsa-miR-7161-3p, hsa-miR-6798-5p, hsa-miR-4773, hsa-miR-197-3p, hsa-miR-331-3p,
hsa-miR-6780b-5p, hsa-miR-17-5p, hsa-miR-185-5p, hsa-miR-4271, hsa-miR-9500, hsa-miR-5000-5p, hsa-miR-4752, hsa-miR-744-3p, hsa-miR-3202, hsa-miR-4529-3p, hsa-miR-6797-5p, hsa-miR-6861-3p, hsa-miR-4472, hsa-miR-6873-5p, hsa-miR-93-5p, hsa-miR-4267, hsa-miR-6780a-5p, hsa-miR-6743-5p, hsa-miR-6881-3p, hsa-miR-211-5p, hsa-miR-593-3p, hsa-miR-3689b-3p, hsa-miR-4725-3p, hsa-miR-302e, hsa-miR-9-5p,
hsa-miR-3122, hsa-miR-373-3p, hsa-miR-149-3p, hsa-miR-5680, hsa-miR-302b-3p, hsa-miR-128-1-5p, hsa-miR-4736, hsa-miR-2467-3p, hsa-miR-7-5p, hsa-miR-150-5p, hsa-miR-6507-5p, hsa-miR-5698, hsa-miR-106b-3p, hsa-miR-665, hsa-miR-708-5p, hsa-miR-6500-3p, hsa-miR-486-3p, hsa-miR-4747-5p, hsa-miR-4722-5p, hsa-miR-338-3p, hsa-miR-149-5p, hsa-miR-3938, hsa-miR-8058, hsa-miR-4538, hsa-miR-527,
hsa-miR-1-3p, hsa-miR-367-5p, hsa-miR-4306, hsa-miR-1182, hsa-miR-4428, hsa-miR-6750-5p, hsa-miR-4487, hsa-miR-204-5p, hsa-miR-3135b, hsa-miR-4739, hsa-miR-3913-5p

microRNA set: myosin II complex (GO:0016460)
